COLORECTUM
Homo sapiens, Enrichr library TISSUES Experimental 2025

Set type: genes or proteins expressed in a tissue or cell type
Resource: https://tissues.jensenlab.org/Search

Genes (1057):
A2M AAGAB ABCC12 ABCC2 ABCF1 ABCG4 ABCG8 ABHD14A-ACY1 ABHD2 ABRA ACAD9 ACADVL ACER1 ACO2 ACOT6 ACSF2 ACSL5 ADAD1 ADAD2 ADAM29 ADAM30 ADAMTSL2 ADGRG3 ADGRG4 ADIG
AFG3L2 AFM AGBL1 AGRP AGTR2 AIRE AJAP1 AKAIN1 ALLC ALOXE3 AMDHD1 AMIGO3 AMTN AMZ1 ANAPC16 ANGPTL3 ANKRD33B ANKRD34B ANKUB1 ANP32B AOC1 AOC2 AOPEP AP1G1 APOA1
APOA5 APOBEC3H APOBR APOL5 ARCN1 ARHGAP40 ARRDC3 ARRDC4 ARV1 ASIC2 ASTL ATL3 ATN1 ATOH7 ATP13A2 ATP1B1 ATP1B4 ATP2A1 ATP5F1A ATP5PD ATP6V0E1 ATP8B3 ATXN3L B4GALNT2 B4GALNT4
B4GALT2 BAAT BACH2 BANF2 BARHL1 BEGAIN BEND4 BEX3 BIRC7 BMP2 BMPER BPIFB6 BRINP2 BSPH1 BTBD10 BTG1 C1QL2 C1QTNF4 C1R C4A C4B C8B CA1 CA2 CABP5
CABP7 CACNG1 CACNG5 CACNG7 CALCR CALHM3 CALML6 CALY CAMK1G CAMK2N1 CAMK2N2 CANX CAP1 CASTOR2 CBY1 CCDC136 CCDC15 CCDC150 CCDC160 CCDC172 CCDC182 CCDC198 CCDC47 CCIN CCKAR
CCL24 CCR9 CCT3 CD164 CD1B CD300E CD52 CD9 CDC42SE1 CDH17 CDH18 CDH20 CDH23 CDH8 CDHR4 CEACAM4 CEBPZOS CECR2 CELSR3 CENPN CES5A CFAP157 CFAP251 CFAP299 CFAP47
CHI3L2 CHRNA1 CHRNA4 CHST10 CHST8 CIB3 CIMIP2A CIPC CKB CLCA1 CLDN8 CLEC4C CLIC1 CLPSL2 CLXN CNBD2 CNN3 CNOT12 CNPY1 CNTD1 CNTF CNTN5 CNTN6 CNTNAP3B COL19A1
COL20A1 COL6A3 COLEC10 COPB2 CORO7-PAM16 COX4I1 CPNE6 CREG1 CRH CRIP3 CRTAM CSRNP3 CST9 CT83 CTSE CYFIP1 DACH2 DACT2 DAPL1 DBNL DBX1 DCAF5 DCAF8L1 DCC DCST1
DCTN1 DDAH1 DDAH2 DDI1 DDX17 DEFB115 DEFB118 DEFB131A DERL3 DES DHDH DHH DIRAS2 DISC1 DISP3 DKK1 DLGAP2 DLST DLX2 DLX3 DLX4 DMRTA1 DNAAF6 DNAJC13 DNAJC3
DNM2 DPPA2 DRAXIN DRC2 DRC7 DRD1 DRD4 DROSHA DSG2 DSTN DUSP19 DYNC1LI2 DYNLL2 DYNLT5 ECH1 ECHS1 ECRG4 ECT2L EDA EDAR EDDM3B EEF2 EFCAB10 EFCAB12 EFCAB3
EHF EHMT1 EIF2S3B EIF3CL EIF4A1 EIF4A2 EIF4E1B EIF5B ELF2 ELF3 EMILIN1 EMX1 EN1 ENAM ENHO ENTPD5 ENTPD8 EPB41 ERCC3 ERCC5 ERCC6L ERP29 ESD ETS1 EVX2
EXD1 F13A1 F7 FABP5 FAM120AOS FAM131C FAM216B FAM221B FAM78B FAM9B FARSB FBL FBN3 FBXL13 FBXL5 FBXO11 FBXO32 FBXW12 FFAR3 FGA FGFBP2 FGG FILIP1L FITM1 FJX1
FLOT1 FMO1 FNDC11 FNDC8 FOXD3 FPR2 FREM2 FSTL4 FUBP3 FXYD4 FXYD5 FZD10 FZD2 GABRA4 GABRB1 GALNT5 GAPDHS GARIN1B GARIN4 GARIN6 GASK1A GATA4 GCNT4 GCSAML GDF10
GDF15 GDF5 GFAP GGN GJC3 GJD2 GJD4 GLIPR1L2 GLT6D1 GLYCTK GNA13 GNAQ GOLGB1 GPATCH4 GPC2 GPR137C GPR139 GPR150 GPR152 GPR173 GPR21 GPR22 GPR3 GPR31 GPR45
GPR63 GPR82 GPR83 GPR88 GRAPL GRM5 GRM7 GRXCR1 GSG1L GSR GSX1 GTF3C6 GUCA1B GUCA1C GUCY1A2 GVQW3 GZMH H1-3 H1-6 H2AP H4C7 HADHA HAL HAP1 HAPLN4
HARS1 HBA2 HBG1 HBZ HCRT HDGFL2 HDX HEATR9 HERC1 HES3 HESX1 HEXB HLA-B HMG20B HMGB1 HMX2 HNRNPA1L2 HNRNPA2B1 HNRNPA3 HNRNPK HNRNPM HOXA1 HOXC5 HOXD13 HS3ST5
HSD17B11 HSP90AB1 HSP90B1 HSPA1A HSPA1B HSPA9 HSPD1 HTR1A HTR1D HTR1E IER3 IFNE IGDCC3 IL13 IL20RB IL36RN IL5RA IL9R INS-IGF2 INSYN2B IP6K2 IP6K3 IRX1 IRX5 IRX6
ITGA5 ITGB1 ITGB3 ITPRIPL1 IZUMO2 IZUMO3 JOSD2 JPH3 KANK4 KARS1 KASH5 KCNA10 KCNA6 KCNC3 KCNE5 KCNG2 KCNIP1 KCNJ10 KCNJ15 KCNJ16 KCNJ6 KCNQ3 KCTD8 KDM4E KEL
KHDC1 KHDC3L KIAA0319 KIAA1958 KIAA2012 KIF6 KIRREL3 KLF10 KLF4 KLF5 KLHDC8A KLHL12 KLHL14 KLHL31 KLK10 KLRG2 KMT2E KMT5B KRABD3 KRT1 KRT12 KRT13 KRT16 KRT19 KRT2
KRT20 KRT25 KRT26 KRT27 KRT28 KRT3 KRT33B KRT36 KRT37 KRT5 KRT6A KRT6C KRT72 KRT75 KRT77 KRT78 KRT79 KRT81 KRT84 KRT85 KRT86 KRTAP23-1 KRTAP24-1 KRTAP3-3 KRTAP8-1
KY LAMP5 LAP3 LCA5 LCT LDHC LEKR1 LENEP LEO1 LEPROTL1 LGALS4 LGI3 LGSN LHX1 LHX6 LINGO4 LIPC LKAAEAR1 LLPH LMOD2 LOC400499 LOXHD1 LRAT LRFN2 LRIT2
LRIT3 LRRC3 LRRC38 LRRC4B LRRC53 LRRC72 LRRC73 LRRC74A LRRIQ1 LRTM1 LTB LTB4R2 LYG2 LYPD1 LYPD2 LYSET LYZL1 LYZL2 M1AP MAGEA11 MAGEB1 MAGEB10 MAGEB16 MALL MAP3K19
MAPK8IP2 MARCHF10 MARCHF8 MCAM MCCD1 MCF2L2 MCHR1 MCIDAS MCMDC2 MDC1 MDH2 MEGF11 MEIOB METTL21C MGAT5B MIER3 MINAR2 MKX MLIP MMP26 MN1 MOAP1 MPEG1 MPO MPPED2
MPRIP MRAP MRFAP1 MRGPRD MRGPRE MRPL36 MRPL46 MS4A5 MS4A6A MSANTD1 MSH4 MT1F MTBP MTERF4 MTIF3 MTUS2 MUC6 MYB MYF6 MYH1 MYH13 MYH8 MYO10 MYPN NACA
NANS NARS1 NCAPH2 NCKAP1 NDUFA10 NDUFB10 NDUFC1 NEK10 NEUROG2 NEUROG3 NEXMIF NGEF NHLH1 NKAIN2 NKPD1 NKX3-2 NLRC4 NLRP7 NLRP8 NME2 NMNAT2 NOBOX NOD2 NOL4 NOL7
NONO NOP53 NOP58 NOX4 NPB NPIPA2 NPIPA9 NPM1 NPVF NR2C1 NRIP3 NRM NRN1L NSA2 NT5DC4 NUDC NUDT17 NUMA1 NUP210L NXPH1 OAZ1 ODAD3 OPRD1 OPTC OR10Q1
OR2D3 OR2K2 OR2M4 OR2T10 OR4C15 OR4C16 OR4C3 OR4K1 OR4X2 OR51G1 OR51M1 OR51T1 OR6B1 OR6K3 OR6P1 OR8D1 OR8K1 OR9K2 OTOL1 OTOP3 OTP OVCH1 P2RX2 P4HB PADI3
PAPSS2 PAQR9 PARP3 PCCA PCDH17 PCDH8 PCDHA6 PCDHB10 PCDHB12 PCDHB4 PCSK4 PDCD1LG2 PDE11A PDLIM7 PDXDC1 PEBP4 PFN1 PFN4 PGLYRP4 PGRMC2 PHACTR3 PHEX PHGR1 PIGF PIH1D2
PIK3C3 PIWIL3 PJVK PKD2L1 PKIG PKP1 PLA2G3 PLA2G5 PLAAT1 PLEKHD1 PLET1 PLG PLPP2 PLSCR5 PMPCB PNRC2 POLE4 POLR2L POMK POPDC3 PPA1 PPA2 PPARG PPEF1 PPEF2
PPIAL4A PPIB PPIL6 PPP1CA PPP1R10 PPP1R27 PRAME PRDM14 PRDX1 PRMT8 PROKR1 PROM2 PRR30 PRR36 PRR7 PRRG3 PRSS37 PRSS55 PRTG PSG3 PSG6 PSG9 PSMA6 PSMB11 PSME2
PSPC1 PTH2R PXDNL PXT1 QARS1 RAB41 RAET1E RAN RANBP17 RAPSN RASGEF1C RAVER2 RBL2 REEP2 RETNLB RETSAT RFESD RHBDL1 RHBDL2 RIIAD1 RIMBP3 RIMBP3B RIMBP3C RIPPLY2 RLN3
RNASE4 RNF145 RNF19B RNF34 RNF43 ROPN1L RPAIN RPL10A RPL13A RPL19 RPL5 RPL6 RPL7 RPL7L1 RPN1 RPN2 RPS16 RPS18 RPS19 RPS5 RPS7 RPSA RRBP1 RRP36 RSPH10B
RSPO1 RTL4 RTN4RL1 RTN4RL2 RTP2 RTP3 RTP5 RTRAF RUVBL2 S100A5 S100Z SAMD15 SAMHD1 SARAF SAXO5 SCAND3 SCARB1 SCN1A SCNN1D SCTR SEC23A SELENBP1 SELENOV SERBP1 SERINC5
SGK3 SH2D1B SH2D5 SHISA6 SIGLEC7 SIGLECL1 SIL1 SIM2 SIRAL2 SIRT6 SIVA1 SIX2 SLAMF9 SLC10A4 SLC15A5 SLC22A11 SLC22A14 SLC22A24 SLC22A25 SLC25A38 SLC2A10 SLC30A2 SLC35F3 SLC35F4 SLC39A5
SLC45A1 SLC4A9 SLC52A1 SLC52A2 SLC6A15 SLC6A5 SLC9C1 SLITRK2 SLITRK5 SLMAP SMARCE1 SMC1A SMCO2 SMCO3 SMG5 SMIM15 SMN2 SMNDC1 SMOC1 SMTNL1 SNRNP35 SOFU1 SORBS1 SOX8 SPANXB1
SPANXN4 SPDYC SPECC1 SPEF1 SPINK13 SPMIP8 SPTBN1 SPX SQOR SRRM3 SRRM4 SSMEM1 ST13 STAC2 STC1 STC2 STPG3 STRC SUCLG2 SUPT6H SYCE3 SYCP2 SYCP2L SYNM SYT10
SYT6 SYT8 TAAR1 TAF1L TAGLN2 TAS1R1 TBX18 TBX19 TBX20 TBX22 TCF23 TCP11X2 TDRD1 TDRD12 TENM1 TERB2 TFDP2 TG TGM5 TH THSD7B TIGD3 TIMD4 TKT TLX3
TM4SF5 TMC2 TMEM101 TMEM129 TMEM132C TMEM14B TMEM151A TMEM154 TMEM167A TMEM167B TMEM17 TMEM190 TMEM207 TMEM233 TMEM244 TMEM252 TMEM26 TMEM266 TMEM35B TMEM54 TMEM74 TMEM74B TMPRSS11B TMPRSS11F TMPRSS12
TMPRSS9 TNFSF18 TNFSF4 TNRC6B TNS1 TNXB TOGARAM2 TOMM20L TOP2B TP53AIP1 TPI1 TPM2 TPP2 TRAM1L1 TRAP1 TRIM31 TRIM58 TRIML2 TRPM1 TRPM7 TSACC TSC22D3 TSNAXIP1 TSPAN32 TTC16
TTC38 TTLL2 TUBA3D TUFM TVP23A UBALD2 UBE2QL1 UBE2U UBL4B UBQLNL UGDH UHMK1 UNC13B UNC93A UPK1A UQCRC1 UQCRC2 UQCRFS1 URI1 USH1G USP17L10 USP17L15 USP17L18 USP17L20 USP17L21
UTP11 UTS2B VASH2 VCL VHL VIM VIPR1 VIPR2 VOPP1 VPS35 VPS37D VRTN VSTM1 VWA3A VWA5B1 VWC2 WDR41 WDR72 WDR83OS WEE2 WFDC8 WIF1 WNT16 WNT2 WNT7B
WNT8A XKR3 XKR6 XKRX XRCC6 XRN2 YWHAZ ZBED2 ZBTB7C ZCWPW2 ZEB2 ZFP91 ZFR2 ZGLP1 ZMYND10 ZNF280A ZNF365 ZNF467 ZNF474 ZNF488 ZNF497 ZNF530 ZNF541 ZNF547 ZNF569
ZNF664 ZNF667 ZNF683 ZNF71 ZNF80 ZNF804A ZP2
